response to corticosteroid
Mus musculus, Gene Ontology annotations

Any process that results in a change in state or activity of a cell or an organism (in terms of movement, secretion, enzyme production, gene expression, etc.) as a result of a corticosteroid hormone stimulus. A corticosteroid is a steroid hormone that is produced in the adrenal cortex. Corticosteroids are involved in a wide range of physiologic systems such as stress response, immune response and regulation of inflammation, carbohydrate metabolism, protein catabolism, blood electrolyte levels, and behavior. They include glucocorticoids and mineralocorticoids.

Identifier: GO:0031960
Synonyms: response to corticosteroid stimulus
Parent terms: is a response to steroid hormone
Child terms with annotated genes: response to glucocorticoid (162); response to mineralocorticoid (42); cellular response to corticosteroid stimulus (81)
Aspect: biological process
Evidence codes: IEA electronic annotation

Genes annotated directly (1):
- Sox30 (SRY (sex determining region Y)-box 30): involved in, IEA

Further genes annotated to more specific terms (179):
Aanat, Abca3, Abcc1, Acsbg1, Adam9, Agl, Agtr1a, Agtr1b, Agtr2, Agxt, Alad, Aldh3a1, Alpl, Anxa1, Aqp1, Areg, Ass1, Atp5f1a, Avpr1a, Bche, Bcl2, Bmp4, Bmp6, Cad, Calcr,
Calm1, Calm2, Calm3, Card9, Cartpt, Casp3, Casp9, Ccl2, Ccnd1, Cdo1, Cflar, Cldn1, Comt, Cpe, Cpn1, Cps1, Crh, Csn1s1, Ctsl, Cxcl2, Cyba, Cybb, Ddit4, Dusp1, Edn1,
Eif4e, Eif4ebp1, Ep300, Ephx1, Epo, Errfi1, Etnppl, Fam107a, Fas, Fbxo32, Fkrp, Fos, Fosb, Fosl2, Foxo1, Foxo3, Gba1, Gdnf, Ghrhr, Ghsr, Gkn2, Glb1, Got1, Gper1, Gpr83,
Gsk3a, Gsk3b, Gstp1, Hcn2, Hdac6, Hdac8, Hmgb1, Hmgcs2, Hnmt, Hnrnpu, Hsd11b2, Hspd1, Htr7, Ifnb1, Igfbp2, Il10, Il17a, Il1rn, Il6, Inhba, Isl1, Jak2, Klf9, Lcat, Map2k1,
Mdk, Mettl21c, Mir155, Mir21a, Mstn, mt-Nd3, Myod1, Nefl, Neurod1, Npas4, Nr3c1, Nr3c2, Ntrk3, Oxt, Pappa, Pck1, Pck2, Pcna, Pdcd7, Pdx1, Pf4, Pik3ca, Pik3r1, Por, Prkn,
Ptgds, Ptpru, Rest, Rpl27, Rpl32, Rps6kb1, Rxra, S100b, Scgb1a1, Scnn1a, Scnn1b, Scnn1g, Serpinf1, Sgk1, Slc12a3, Slco1b2, Slit2, Slit3, Smyd3, Sstr2, Sstr4, Sstr5, Star, Stc1, Stk39,
Sult1a1, Tat, Tbx2, Tbx21, Tdo2, Tgfb1, Tnf, Trh, Trim63, Ube2l3, Ucn, Ucn3, Ucp2, Ucp3, Ugt1a1, Ugt1a2, Ugt1a6a, Ugt1a6b, Ugt1a7c, Ugt1a8, Ugt1a9, Usp8, Wnk4, Zfp36, Zfp36l1,
Zfp36l2, Zfp747, Zfp747l1, Zfp764
